# znf217

Organism: Homo sapiens
Source: Harmonizome dataset GeneRIF Biological Term Annotations
Set type: biological term
Association: gene-biological term associations from literature-supported statements describing functions of genes
Measurement: association by literature curation

zinc finger protein 217.  (NCBI Entrez Gene Database, 7764)

Genes (11):
ESR1, ERBB2, ARID1A, CDKN2B, MYC, ZNF217, HIF1A, ERBB3, MIR24-1, AURKA, EPAS1
